Organism: Sus scrofa
Source: Gene Ontology annotations
Aspect: molecular function
Evidence codes: IEA electronic annotation

Genes annotated directly (3):
- MDH1: enables, IEA
- MDH1B: enables, IEA
- MDH2: enables, IEA

Further genes annotated to more specific terms (4):
ME1 ME2 ME3 PHGDH

GO term: malate dehydrogenase activity
Catalysis of the reversible conversion of pyruvate or oxaloacetate to malate.
Identifier: GO:0016615
Parent terms: is a oxidoreductase activity, acting on CH-OH group of donors
Child terms with annotated genes: malic enzyme activity (3); L-malate dehydrogenase (NAD+) activity (4)
